Gene list: DNA unwinding involved in DNA replication (GO:0006268)
Species: Saccharomyces cerevisiae
Database: YeastEnrichr library GO Biological Process 2018
Set type: genes annotated to a Gene Ontology biological process

Genes (9):
- HFM1 (DNA helicase)
- MCM4 (MCM DNA helicase complex subunit MCM4)
- MCM6 (MCM DNA helicase complex subunit MCM6)
- MCM7 (DNA replication licensing factor MCM7)
- RFA1 (replication factor A subunit protein RFA1)
- RFA2 (Rfa2p)
- RFA3 (Rfa3p)
- SGS1 (ATP-dependent DNA helicase SGS1)
- SLD3 (Sld3p)
